Organism: Mus musculus
Source: MSigDB 2026.2.Mm, GO biological process

Members (16):
Abca3, Abcb11, Abcb1a, Abcb1b, Abcc1, Abcc2, Abcg2, Abcg3, Oscp1, Pim1, Ralbp1, Slc17a3, Slc22a18, Slc47a1, Slc47a2, Slco1b2

Gene set: GOBP_XENOBIOTIC_EXPORT_FROM_CELL
xenobiotic export from cell
Exact source: GO:0046618
